Structure: SMBDR
Species: Caenorhabditis elegans
Database: WormBase anatomy annotations
Description: Ring motor neuron/interneuron, has a posteriorly direct ed process that runs sublaterally
Identifier: WBbt:0004975
Parent terms: is a SMB; is a head neuron; is a embryonic cell; part of ventral ganglion (ant)

Genes expressed here (25):
- acr-15 (Acetylcholine receptor subunit alpha-type acr-15): uncertain, WBPaper00028761
- ceh-24 (Homeobox protein ceh-24): WBPaper00003015; WBPaper00050847; WBPaper00060123; 1 more | enriched, WBPaper00061340
- ceh-44 (Homeobox protein cut-like ceh-44): WBPaper00060123 | enriched, WBPaper00061340
- ceh-89 (Homeodomain-only protein): WBPaper00060123 | enriched, WBPaper00061340
- cho-1 (High-affinity choline transporter 1): WBPaper00049020; WBPaper00060815
- cog-1 (Homeobox domain-containing protein): WBPaper00005610; WBPaper00060123
- dma-1 (LRRCT domain-containing protein): uncertain, WBPaper00040470
- efn-2 (Ephrin RBD domain-containing protein): WBPaper00044067 | enriched, WBPaper00061340
- exc-7 (RRM domain-containing protein): WBPaper00058767
- flp-12 (FMRF-Like Peptide): WBPaper00024197; WBPaper00048472; WBPaper00060815
- hecw-1 (E3 ubiquitin-protein ligase hecw-1): partial, WBPaper00044287
- lim-4 (LIM/homeobox protein lim-4): WBPaper00048472; WBPaper00049020; WBPaper00060123; 1 more | enriched, WBPaper00061340
- lin-41 (Protein lin-41): WBPaper00061922
- nlp-49 (Neuropeptide-Like Protein): WBPaper00055247
- npr-1 (Neuropeptide receptor npr-1): WBPaper00005512; WBPaper00033058; WBPaper00050713
- odr-2 (Homolog of Odr-2 (Two);Protein quiver;Protein sleepless): WBPaper00004498
- sox-3 (Transcription factor sox-3): WBPaper00047042 | enriched, WBPaper00061340
- unc-17 (Vesicular acetylcholine transporter unc-17): WBPaper00049020
- unc-29 (Acetylcholine receptor subunit beta-type unc-29): uncertain, WBPaper00042229
- unc-42 (Homeobox protein unc-42): WBPaper00003555; WBPaper00049020 | enriched, WBPaper00061340
- unc-7 (Innexin;Innexin unc-7): WBPaper00034741
- unc-8 (Degenerin unc-8): WBPaper00060815 | enriched, WBPaper00061340
- unc-9 (Innexin;Innexin unc-9): WBPaper00034741
- vab-8 (Kinesin-like protein vab-8): WBPaper00003058
- zfh-2 (Zinc Finger and Homeobox;Zinc finger homeobox protein 4;Zinc finger protein): WBPaper00060123 | enriched, WBPaper00061340

Genes expressed here: WBPaper00060123 (13):
- ceh-39 (Homeobox protein ceh-39)
- ceh-30 (Homeobox protein ceh-30)
- ceh-38 (Homeobox protein ceh-38;One cut domain family member)
- ceh-82 (Homeobox domain-containing protein)
- ceh-58 (Homeobox domain-containing protein)
- ceh-74 (Homeobox domain-containing protein)
- ceh-88 (Homeobox domain-containing protein)
- ceh-48 (One cut domain family member)
- ceh-41 (Homeobox domain-containing protein)
- ceh-21 (Homeobox protein ceh-21)
- ceh-18 (Homeobox protein ceh-18;POU domain protein)
- ceh-100 (Homeobox domain-containing protein)
- vab-3 (Paired box protein 6 homolog)

Genes expressed here: WBPaper00060815 (4):
acr-2, glr-4, lad-2, ser-2

Genes expressed here: enriched, WBPaper00061340 (291):
wrk-1, F23A7.1, T10B5.4, zag-1, hil-7, lntl-1, Y87G2A.25, T13C5.6, nmtn-1, rpy-1, nrx-1, C36B1.11, jnk-1, F46B6.2, iglr-3, C05E11.3, hinf-1, cdh-1, K09F5.6, rmd-6, rsf-1, far-1, cdh-4, vtip-1, rga-9,
bris-1, F29A7.4, fmi-1, nssp-52, spig-12, fut-4, R12B2.8, unc-3, C17H12.12, Y106G6G.4, cutl-26, lgc-47, Y34D9A.8, cls-3, fbxb-63, eat-16, npr-22, oxy-5, pod-1, fkh-2, pes-23, unc-58, Y17G9B.2, C03A3.1, ZK6.8,
C10A4.3, fbxb-119, tsp-7, cest-3, nlp-64, Y71F9B.13, nca-2, apt-9, Y51F10.4, gpc-2, Y32H12A.7, magu-3, cpna-5, cest-19, ZC443.3, F47B10.8, egl-46, Y110A2AL.4, srx-80, gap-2, frm-3, snt-4, arrd-4, T23F2.3, C27B7.9,
hum-5, C42D4.18, ric-19, C09F5.3, ben-1, sol-2, srsx-16, ZK287.1, W03D8.9, B0250.18, C05D10.4, lfi-1, ZC487.1, F21D5.9, syd-1, C29H12.6, sng-1, sbt-1, inx-1, vhp-1, F36H1.11, acr-14, Y57G11C.22, M176.5, mab-20,
gpr-158, his-41, sra-17, cfz-2, unc-53, mab-21, lipl-4, ZK265.7, taf-7.2, casy-1, C13F10.1, T27A10.2, C16D9.6, tppp-1, cdh-9, F55C10.5, acy-1, F18E3.11, ncs-2, fbxa-167, ZC443.4, ptp-3, F10C2.3, bug-1, hst-3.2,
rig-6, F45E1.1, tag-180, pmp-3, Y73B6BL.270, jkk-1, F13E9.11, gbb-1, zig-9, unc-76, T28D9.1, B0286.1, clc-25, hda-11, M195.2, fkb-8, F10E7.9, rab-19, F29B9.12, F38B6.6, lron-5, gpa-9, lgc-52, sulp-2, nssp-30,
W01B6.3, aptf-2, hmg-11, F44F4.15, dsh-1, F16B3.3, nssp-40, Y54E10BL.3, F15G9.1, his-35, ccdc-149, eva-1, nlp-9, flp-5, acly-2, irld-47, F17C8.3, nssp-23, hot-8, uev-1, ZK177.1, H43I07.4, tiam-1, sto-2, T04F8.9,
jip-1, sul-1, his-37, Y51H4A.1, glr-1, C11H1.7, msh-5, col-108, F54E4.3, nlf-1, W04A8.4, C15C8.5, K07C11.7, H11E01.3, nssp-60, K12H6.9, R04E5.7, W05H12.1, K08C9.5, rilp-1, lim-9, C17H12.3, sra-11, hlh-13, acc-1,
bkip-1, aqp-7, nlp-56, pbo-4, Y32H12A.8, B0228.1, F21D9.11, irld-24, lrch-1, F47D12.3, Y6G8.16, T08G11.3, tsp-20, chil-20, F39B2.3, sdn-1, unc-115, Y48E1C.2, T25F10.3, fem-1, C31H1.1, calf-1, ZK742.6, gpb-1, cmd-1,
K08D8.6, syg-2, T19C3.3, blos-8, hsp-70, Y73F8A.5, C56G2.4, agr-1, hmr-1, ceh-9, kvs-2, oig-5, fbxb-77, unc-69, unc-24, lelo-3, ctbp-1, cpd-2, F28E10.1, twk-30, lin-2, tsp-14, Y32H12A.6, glr-5, unc-1,
C11D2.3, F56F10.2, str-81, F38B6.3, nlr-1, nlp-57, B0361.11, Y67A10A.7, trpp-9, syg-1, ser-6, Y53F4B.43, ZK1010.10, sad-1, R02D5.1, marc-5, math-15, Y64G10A.7, T16A9.5, C54F6.5, T05B11.7, Y82E9BL.2, igcm-4, slc-17.1, unc-130,
F58H1.5, C04E7.3, iglr-1, mfsd-6, K12H6.4, tbc-7, F48E3.6, R07A4.2, nhr-190, C31H5.5, cank-26, max-1, F26F12.3, rig-5, F52B10.3, F33E2.10
